microRNA set: CTR9
Species: Homo sapiens
Database: miEAA, miRTarBase mature

microRNAs (5):
- hsa-let-7b-5p
- hsa-miR-101-3p
- hsa-miR-19b-3p
- hsa-miR-20a-5p
- hsa-miR-26a-5p
